pantetheine hydrolase activity (GO:0017159)
Homo sapiens, miEAA, GO Annotations indirect mature

microRNAs (16):
hsa-miR-4689 hsa-miR-4309 hsa-miR-1224-5p hsa-miR-6858-5p hsa-miR-526b-5p hsa-miR-4796-5p hsa-miR-335-5p hsa-miR-124-3p hsa-miR-3915 hsa-miR-26b-5p hsa-miR-1289 hsa-miR-5004-5p hsa-miR-3198 hsa-miR-4751 hsa-miR-4294 hsa-miR-924
